Curated Gene Ontology annotations of one organism
Evidence codes: ISS sequence or structural similarity

L-cysteine desulfhydrase activity (molecular function, GO:0080146)
- MmarC6_1205 (L-cysteine desulfidase): enables, ISS

glycine-tRNA ligase activity (molecular function, GO:0004820)
- glyS (Glycine--tRNA ligase): enables, ISS

protein dimerization activity (molecular function, GO:0046983)
- glyS: enables, ISS

proteasome core complex, alpha-subunit complex (cellular component, GO:0019773)
- psmA (Proteasome subunit alpha): part of, ISS

Organism: Methanococcus maripaludis C6
